Blood cells, Brain
Danio rerio, singleCellBase

Papers: Emergence of Neuronal Diversity during Vertebrate Brain Development
Tissue: Brain

Markers, PMID 33068532 (3):
- cahz (carbonic anhydrase)
- cd74a (CD74 molecule, major histocompatibility complex, class II invariant chain a)
- etsrp (ETS1-related protein)
